# tetryzoline

Organism: Homo sapiens
Source: Probes & Drugs

Targets (12):
- OPRM1 (opioid receptor mu 1): biochemical pActivity 4.72
- ADRA1B (adrenoceptor alpha 1B): agonist; biochemical pActivity 7.96; drug target
- HTR1A (5-hydroxytryptamine receptor 1A): biochemical pActivity 5.72
- ADRA2B (adrenoceptor alpha 2B): agonist; biochemical pActivity 7.96; drug target
- ADRA1D (adrenoceptor alpha 1D): agonist; biochemical pActivity 7.96; drug target
- CYP2D6 (cytochrome P450 family 2 subfamily D member 6 (gene/pseudogene)): biochemical pActivity 5.3
- TAAR1 (trace amine associated receptor 1): cellular pActivity 6.8
- ADRA1A (adrenoceptor alpha 1A): agonist; biochemical pActivity 7.96; drug target
- AMPC: biochemical pActivity 5.35
- ADRA2C (adrenoceptor alpha 2C): agonist; biochemical pActivity 7.96; drug target
- ADRA2A (adrenoceptor alpha 2A): agonist; biochemical pActivity 7.96; drug target
- BLM (BLM RecQ like helicase): biochemical pActivity 8.49
